microRNA set: NONHSAG007994
Species: Homo sapiens
Database: miEAA, NPInter mature

microRNAs (1):
- hsa-miR-340-5p
